Organism: Danio rerio
Source: Alliance of Genome Resources disease annotations
Evidence codes: IEA electronic annotation

Associated genes (1):
- adar (adenosine deaminase RNA specific): implicated via orthology, IEA based on ADAR (Hsa)

Disease: dyschromatosis symmetrica hereditaria
A pigmentation disease characterized by progressively pigmented and depigmented macules, often mixed in a reticulate pattern, concentrated on the dorsal extremities.
Identifier: DOID:0060257
Synonyms: DSH; DSH1; Dyschromatosis Symmetrica Hereditaria 1; Familial reticulate acropigmentation of Dohi; RAD; reticulate acropigmentation of Dohi
Parent terms: is a pigmentation disease
